# Abnormal neck blood vessel morphology

Organism: Homo sapiens
Source: Human Phenotype Ontology gene annotations

An abnormality of a blood vessel of the neck, including branches of the arterial and venous systems of the neck.

Genes with this phenotype in their diseases (3):
- FOXE1 (forkhead box E1): Familial papillary or follicular thyroid carcinoma (ORPHA:319487, very frequent)
- HABP2 (hyaluronan binding protein 2): Familial papillary or follicular thyroid carcinoma (ORPHA:319487, very frequent)
- MINPP1 (multiple inositol-polyphosphate phosphatase 1): Familial papillary or follicular thyroid carcinoma (ORPHA:319487, very frequent)

Identifier: HP:3000037
Synonyms: Abnormality of blood vessel of neck; Abnormality of neck blood vessel; Abnormality of the cervical blood vessels; Abnormality of the cervical vasculature; Abnormality of the vasculature of the neck
Parent terms: is a Abnormal vascular morphology; is a Abnormal neck morphology
